# SMARCB1 (SWI/SNF related BAF chromatin remodeling complex subunit B1) (part 5 of 7)

Organism: Homo sapiens
Source: GTRD 20.06
Method: at least one ChIP-seq meta-cluster of the factor in the promoter, -1000 to +100 bp from the transcription start site

Bound genes, continued:
ENSG00000248807, CASC18, MRTO4, LPCAT2, RNASE11, MTND2P23, CMTM3, PCBD1, AL109976.1, ST20, LEMD3, ENSG00000259579, LSM1, EDEM2, TNNC2, ZNF185, H2AC17, FOXA3, GABRR1, FAF2, GEN1, CD247, RAD51D, CCDC150, TRIB1,
TFE3, BTBD3, CCDC38, MPHOSPH10P1, ENSG00000220412, PRCC, LINC02412, DNAAF1, MSRB3, ZFAND4, C1QL4, SCG3, ENSG00000268364, PCBP1, SGK1, ST18, AP003064.1, CHD9, ZBTB49, RNU6-1272P, PRMT9, BLOC1S3, SPAG16, SHISA8, ENSG00000277129,
CDK8, LAPTM4A, ENSG00000242147, FNDC11, KIF3C, ENSG00000253535, KIF12, ENSG00000236318, PTENP1, RNU6-954P, ENSG00000278953, LRRC4, LINC01411, CALM2, MIR6775, VIP, TRIP10, LIME1, ENSG00000230201, ZNF57, PRNP, IFIT2, ENSG00000236153, CNTNAP5-DT, SLC2A3,
PMEPA1, AC026462.4, MAPK9, CCDC8, SLC22A5, IDNK, ENSG00000234695, EXD2, SLC25A16, LINC02798, CCDC86, CRYZL1, ENSG00000249955, DTNB, ENSG00000228782, C1orf159, IRF8, TAF4, DCDC2, SPATA41, AKR1D1, PDSS2, ENSG00000249249, LOC101928188, ENSG00000238287,
MAPDA, PPP4R1, IQCH-AS1, GRIFIN, ZNF407, PTGER3, ENSG00000272869, CHPT1, NDUFA10, TPP1, AC012615.1, RAX, NUP160, AAGAB, STPG1, LAPTM4B, PTMS, OPA1, ENSG00000279656, POLDIP2, GIT2, GLRB, RILP, ENSG00000267477, FLRT2-AS1,
AC004053.1, MIR5694, ENSG00000234569, AFTPH, PITPNA, TNRC6C, TRPV3, ENSG00000227671, ARPIN, ANKRD52, ARHGEF9, LOC107985532, IRS1, ENSG00000235586, FAM66C, ENSG00000223398, ENSG00000226314, DGAT1, PACRG, LINC01762, RN7SKP114, NUP42, TRAPPC6B, DTD2, AP3D1,
CCDC88A, XG, ATP6V1B2, PTPN1, ENSG00000225264, AC084030.1, TMEM45A, ENSG00000230457, ANKRD46, GXYLT1, ACER2, PTGIR, LINC02453, AC092140.1, ZNF181, DNAJC17, ADPRHL1, AC011700.1, ABHD16A, IER5L, LINC01322, LRRC8A, POLR2C, ANAPC2, SUN3,
DENND6B, METTL6, CHERP, ENSG00000216378, ENSG00000283529, CNTN4, LMO2, SLC25A40, RXFP3, ROM1, RNA5SP499, TLE4, VTRNA2-1, FRY, PRKD2, SYNJ2BP, OGDH, GPR39, ENSG00000254791, AC008438.2, CDKN2C, ZNF101, C1orf21, MTNR1B, LINC01585,
CIDECP1, PLA2G15, IMMP2L, MT-ATP6, ATXN2-AS, ENSG00000258881, PRDX6, PABPC1, RABL6, JCAD, MIRLET7IHG, TATDN1, ITGA10, UBE2Q2P2, C12orf43, AGO4, SLC38A12, ENSG00000274915, ENSG00000268186, RPL13AP20, AL161729.1, FLT3, SPPL3, TFDP1, DAP,
CSE1L-DT, MYL6, IDH1-AS1, ENSG00000249898, ZMYM6, DKFZP434A062, MRPS9, BCL2L13, MAGI1, AC092720.1, RNU4ATAC2P, HLA-B, UGDH-AS1, RNF135, LINC02029, ANKRD11, GTF3C3, AL158211.3, ENSG00000251445, CCDC177, PHF23, ENSG00000273674, AC020934.2, SFXN3, TOMM7,
MAP3K4-AS1, CAPN10-DT, RNU6-1055P, GFI1, MESP2, LRRN4, PPIAP48, ENSG00000236008, DNAI1, GFPT2, ENSG00000263809, DUSP18, OGT, NPIPB2, SLC4A8-AS1, CHI3L2, ENSG00000224043, PLPP2, HAS3, AMIGO2, ZFAND2A, CBFA2T2, PSMD1, ENSG00000279764, SLC26A1,
RAMP2-AS1, CHPF, RANBP2, DPCD, TELO2, LOC100506405, BRD2, ENSG00000272772, UQCRFS1-DT, PRECSIT, VMAC, SLC49A3, MED1, ENSG00000176124, NMRK2, MTCH2, INSL4, CHMP7, HPS5, THEM4, DANCR, TMEM240, SNRPF, ZSCAN32, MEX3C,
RN7SL3, TBCEL, ISOC1, MIR4479, AC092944.1, ENSG00000227758, NEK9, UBE2Q2P6, POLRMT, ZDHHC2, NAP1L5P1, KCNH8, LOC124904522, ROBO3, DPY19L2, FAM86JP, ENSG00000250159, PNPT1, TBC1D4, GUCD1, LIPH, ALDH1L2, PRRT2, TCEAL1, AC092811.1,
ZKSCAN8, ZFP14, PPFIA1, C11orf58, GPSM3, GNL2, ARAP3, HSPA5-DT, ENSG00000111780, CCDC66, C5orf63, AC008083.3, CCN5, SMARCE1, ENSG00000234699, ZNF33A, SKIDA1, KIFAP3, ENSG00000240063, GORAB, C12orf57, LINC01010, ZNF416, LINC01016, ENSG00000233483,
PRDM7, JOSD1, ITGA2, RFX7, CISH, ENSG00000200084, ZNF845, ALDH1B1, PLCB3, RNU4ATAC, PRICKLE2-AS3, OIP5-AS1, MXI1, TAF4B, ENSG00000279605, HLA-L, CASTOR3P, CRYBG1, PDCL3, ENSG00000267778, ILRUN-AS1, MYO1E, AC010980.1, ENSG00000257912, AL160291.1,
MAU2, CACHD1, PFKP, THAP10, GCAT, RAPGEF2, DHCR24, TUBA1C, EBNA1BP2, STEAP4, KNDC1, DCK, BBS9, COMMD8, MMP26, LIAT1, ACTB, ALOX12P2, DOCK4, LINC00339, LINC00862, JAKMIP1-DT, PPP5C, HJURP, USP24,
CENPL, FLAD1, CMC1, TLCD3A, DENND10, MYL12B, ZNF473, AKT3, ERG, LINC01531, ADRA2B, CHST3, ENSG00000218018, ZNF593, ANKRD16, AC022509.4, SOCS5, TMT1A, APBB1, DNASE1L1, CLMB, ATP9B, ENSG00000229473, KHDC4, RPS29,
CDKN1B, FBLN5, IL17RE, PMFBP1, SAMM50, TSPAN31, RGS10, BARD1, PLCE1-AS2, MED17, WDR24, ENSG00000245750, ENSG00000244086, ALPL, MIR4251, SPTLC3, RTBDN-AS1, ZIC2, EPN3, AVL9, P2RX6, AC007952.6, AP001970.1, PAQR8, FAM227A,
XK, AC108448.1, ENSG00000254456, ILF3-DT, BZW1, ENSG00000259053, PTGER4, ADIPOR2, HTR1D, PRDM10-DT, MED12, NRSN2-AS1, NDUFS5, TMEM50A, CPOX, SH2D2A, EXTL3-AS1, RNFT1, TRIB2, ENSG00000274086, MED9, FBXO15, ZNF618, GPATCH11, ENSG00000265015,
NAGPA, PSMA2, ACYP1, RNFT1-DT, ENSG00000261804, AC104506.1, ANK2, TRIO, CHD7, ADAMTS9, LINC01547, SLC38A10, H2BC17, TRAPPC10, ENSG00000255427, AC078802.1, ACTMAP, ENSG00000254929, ENSG00000283332, LINC00857, KMT2E, ZDHHC24, OSGEPL1, MAP9, SPATA2,
ENSG00000261423, PDZD9, MAP1LC3B2, NCOA4, PTPN18, EIF1, LOC101927661, NOL3, CCN4, RNU7-195P, ENSG00000233684, NDUFS6, FGF2, MT-TW, RASA3, USP5, ASAH2B, DAOA, IFTAP, ENSG00000105889, CLTB, MIEF1, TSPAN15, DNMT3B, LNC-LBCS,
ENSG00000231770, MAGT1, AHCY, SLC37A4, URGCP-MRPS24, PPIE, GALNS, AL353732.1, SUPT7L, DAXX, DNER, ENSG00000279369, BEST3, ENSG00000233928, GREP1, OLFM2, F8, APAF1, LHX6, TOR1AIP2, ENSG00000279617, ENSG00000279212, P2RY6, PSAT1, SEMA3A,
ENSG00000271880, SMIM29-AS1, LXN, NFIL3, APELA, CELSR1, VAV3, ENSG00000234261, TAB3, RNU7-27P, AC105105.3, AC104123.1, DNAAF6, PTAR1, LOC105372480, RBM20, AMZ1, LOC124900346, SLC27A5, RPL5P24, LINC02777, AC008667.4, BCRP8, AC010997.5, ENSG00000198211,
SLC3A2, BPNT1, PRIM2, ENSG00000259054, TRIM37, GIHCG, ADNP2, NXPH4, PKD1, SLC2A7, OSBPL8, LDHD, PRPF39, DAPK2, TRGV1, SHANK2, PPP6R3, OTULINL, ZHX1, CENPC, ENSG00000274934, MICALL1, VAMP8, MECP2, PACSIN3,
D21S2088E, ENSG00000267340, TCFL5, ABLIM2, SNORA21, PNISR, MORF4L1, ENSG00000245059, MZT2B, DYNLL1, AC010504.1, ENSG00000248846, NFX1, ZNF559-ZNF177, ENSG00000273541, HUNK, UBN1, TM4SF4, SOBP, OCIAD1, SERPINF1, PRKACB, GLI1, SHD, OPN5,
AL031848.2, AC034102.6, ZSWIM6, ENSG00000254170, HSF2, ENSG00000279123, ST7-AS1, USP42, RBM22, MCPH1, ACTR8, ZRANB2, LOC124902629, LTO1, RND3, TRIM59-IFT80, ENSG00000255270, ZSWIM1, SNORD42B, ENSG00000268870, GMPR2, AC090844.2, LINC00479, ENSG00000267653, CFD,
XPC, LUC7L, MERTK, RYR2, FAUP4, ENSG00000265342, RAET1E-AS1, NICOL1, ENSG00000257155, EYS, RNU6-360P, ENSG00000264668, AC009118.1, SLC25A29, ENSG00000275630, IQGAP2, ENSG00000280893, CELSR2, PRPF6, RPS26, MAPK8IP3, AL035420.3, SLC5A5, ENSG00000254610, ZNF75A,
LOC124902108, MTUS1-DT, DPH5-DT, ENSG00000224093, PDE5A, IP6K2, TIMCC, RPL9P24, ERBB2, ACSF3, ENSG00000273340, ENSG00000277599, LRATD1, SMUG1, IRX3, MGST1, TM4SF19-AS1, ENSG00000279259, ATP10A, P3H2, LGMN, GUSB, SCAMP5, PAN3, TMTC1,
TRMT5, SLC35A5, NDUFV2-AS1, ENSG00000229947, MT-ND6, DHDDS, AC020922.4, CCNE1, LITAF, LINC01607, LMX1B-DT, ENSG00000230022, CD58, EMBP1, ENSG00000238045, GEM, DDX11L17, DEDD, CNBP, MME, DDX46, AL109614.1, PRRT1, LMBR1, USP37,
RAD9A, TRAPPC14, TCTA, CREB3L4, TSKU-AS1, BABAM2, ARFGEF1-DT, AP2B1, AC025262.1, PRPF38B, AC008406.3, ATAD1, VTI1B, ETV2, ENSG00000281741, AL135960.1, MANSC1, RNF5, YIF1B, VILL, COG8, AL139099.4, ADA, AC025283.2, HNRNPF,
IL31RA, MIP, MTO1, PTP4A1, KRTAP4-8, ZBTB44, ENSG00000270419, CMC4, ATG101, CATSPERG, DPF2, DHRS9, SAT1-DT, DNAJC5B, SLC38A1, CFL1P1, DYNC2I1, LOC101928053, MRTFA, RPP38-DT, GATAD2B, MBLAC1, TBL1X, ENSG00000233275, SLC39A8,
MGAT1, SYCE1L, ZNF140, ZNF891, RCOR3, ENSG00000205464, SNHG16, C2, DLD, POLE2, TRAPPC8, BDKRB1, EXO1, SNX19, TEX19, GAB2, SOX21, CCM2, MTCL2, GLB1, FSIP2, KCTD14, NCAPG, BTBD6, HS3ST1,
ICAM5, TIMM10, C2orf92, CDNF, LOC101927609, ELAVL2, KRTDAP, DHX30, TSC2, CCDC71L, ENSG00000273106, ENSG00000267375, DEGS1, LINC01117, TNPO1, ENSG00000262728, CFAP184, EP300, AC009269.3, RIC1, STIP1, FGD5-AS1, CPTP, TCF12, CRTAP,
DOCK6, ENSG00000253630, AC099314.1, PAWR, LTC4S, PHRF1, CYP2S1, OSBPL9, AC006581.1, CEP85L, SNF8, ENSG00000205622, GTF2E2, ENOSF1, AC083843.2, GCOM1, MIR6860, ENSG00000279879, ENSG00000258017, INAFM1, ENSG00000253477, RGMB-AS1, ZNF544, LINC01629, AL449423.1,
SNORD26, EIF1AX, RAB7A, ZNF646, POLR3F, ELOB, CLDN23, SATB2, CCNB1IP1, PSME4, PSMA7, SCAPER, TLN2, TCF7L1, VIPR2, BIRC5, IFITM3, ENSG00000271119, THG1L, ENSG00000272502, CEP95, CKS2, AC027307.1, NT5DC1, NOL4,
ANKRD23, HOXB5, PMS1, PEAR1, KDM2A, ENSG00000227803, SDHAP2, LRRFIP1, FBXO34, LOXL3, STOX2, WDR3, FBXO38, ENSG00000267146, NFATC1, LOC124904542, KIFBP, AKNAD1, RAB11A, ZNF750, RAB6A, PLEKHA6, DNAH9, PSMC1, BX323046.1,
VSX2, CUL5, RNF222, MIR4322, NCR3LG1, SMARCD2, AC231533.1, AC007563.2, RASIP1, GNAT2, PLP2, BAMBI, ENSG00000255508, MTRES1, ZNF566-AS1, TIMM44, TBC1D16, ZNF227, RPL21P18, TMEM109, G3BP1P1, PKP3, LTV1, P3H4, TRD-AS1,
AC012368.1, ENSG00000261832, TARDBP, WLS, NCOA5, BRMS1L, ARIH2OS, SPATC1L, CECR3, AC022201.2, DLGAP5, CCKBR, AP002770.1, FBXL5, MIR3667, SAT2, ARPC2, SCARA3, CLASP2, ITPA, WEE2-AS1, TM4SF19, MAP7-AS1, SERINC5, ENSG00000264148,
CPSF3, SGO1, SAP30BP-AS1, RANGAP1, KLHL11, SNW1, ENSG00000225122, HOXA6, TRAF3IP2-AS1, DHX36, CCRL2, AASDHPPT, DDX25, CGRRF1, VPS13A-AS1, TMEM232, RNU4-60P, CFAP263, ZC3H12A, SLC66A2, NDUFAF6, PAM16, ELAC1, SLC67A1, AC068295.1,
GADD45G, AFG3L1P, TIGD2, SMO, MED11, RN7SL600P, ENSG00000168852, ABCF3, EIF4H, GLMN, TGFBRAP1, AC040914.1, WDR43, ATP6V0B, ENSG00000224441, STK25, GLP2R, ZNF568, BRI3, TMEM248, RAPGEF3, COPRS, DLGAP1, NATD1, RAPGEF1,
TUBGCP4, RNU6-197P, PLBD2, TMEM87A, CCBE1, ENSG00000176654, KLK10, RTN4, TGILR, SMYD3, TAL2, LMNA, HSPA1L, PRPS2, FAM193B, RITA1, KIAA1958, ADRA1B, ELOA-AS1, AC005736.2, KBTBD4, AC019254.1, ADGRA1, HDLBP, EMD,
MARF1, ENSG00000258256, ACAA2, TTC4, COL4A4, AC092171.4, ENSG00000270954, SERPINE2, LOC124900275, REG4, RMND5B, ENSG00000240524, LUADT1, DIMT1, SLC22A11, ENSG00000283635, ENSG00000276576, ENSG00000233396, HPRT1, NEURL2, TRPV2, LINC03033, RUNX1T1, RCC1, RTL8C,
ARHGAP12, PTPN23, AC025810.1, ENSG00000184414, ENSG00000255045, SFI1, UQCRQ, RBM42, TOR1AIP1, SCHIP1, ENSG00000227028, SLC25A15, PFKL, QTMAN, COIL, LINC01101, AK9, POMT2, RNU6-433P, ENSG00000272523, HOXA2, ATXN1L, CIBAR1-DT, MIR5689HG, MDH1,
USP2, EFNB1, AL645941.3, TTC36-AS1, ORC5, ENSG00000232912, TTC23, BSN, UCP2, ORAI1, MTHFD1, EBF2, MAPKAPK5-AS1, APPL1, HS3ST4, UBL5, IZUMO1, FASTK, PKMP3, EXD3, DGCR6L, LOC107984399, DAGLB, UROS, TMEM179B,
ATP6V0CP3, MPHOSPH9, CLIP3, TBCC, CREBL2, LRRC8B, LMTK2, ACSS1, MSANTD1, EFCAB13, LINC00578, LOC105373888, SIPA1L1, MBNL1-AS1, INAVA, GRIK1-AS3, RPL7L1, NADK2, PUM1, LINS1, SEMA4A, FERMT3, FBXO47, KLC2, NELFA,
MT-RNR2, LOC105376805, KIAA0319L, SPATA20, MOSPD1, PSMD3, ENSG00000279591, MIR8052, MMP24OS, GHR, ZNF77, CCDC136, HNRNPH1, LINC01115, NIPA2, ARL5A, SUMO1, RPN1, PIK3AP1, GPR141, MOSMO, DPY30, TBC1D30, AIM2, VOPP1,
C11orf91, TUT4, ENSG00000266969, FASN, SNORA38, HNRNPA3, APOL6, RNU6-1031P, AL157888.1, ENSG00000278020, MIR4638, SKA2, AP002433.1, MIR125B1, EFHC1, RGL2, AL645941.1, OSER1, FXYD6-AS1, AL691459.1, TEKT2, TSTD2, ARID3B, RHOBTB2, STING1,
MMP3, CYP4V2, HADH, ENDOV, TPRKB, ENSG00000260285, ENSG00000230385, AP000355.1, SLCO2A1, AC011815.1, MYOM1, LRP11, ENSG00000278324, ZNF639, INTU, OSER1-DT, NUDT5, GLUD1P3, EML2, PTDSS2, SPTBN5, EPB41L5, NRAS, BTN2A1, TUBG2,
IFT122, MAP2K7, SNX10-AS1, TMEM160, PTPRU, LINC01018, CBX2, ALDH3B1, ENSG00000280367, SMG5, HDAC4, ZNF444, TMBIM1, GFRA3, DDX39A, ACAP3, CLINT1, ROGDI, LPIN2, TMEM11, ENSG00000235084, FERMT2, ZBTB11, HTRA2, AL590666.3,
CYTH1, AL591742.2, ALDH1A2, LINC01234, SND1, ENSG00000280426, ATP6V0E2-AS1, ENSG00000260342, ST3GAL4, RPLP0, CBL, GRAMD1B, ERFE, ATG4D, RPL3, AP000640.1, LSP1, TRABD, HSPA14, LINC01347, SRP72, RPL23AP82, CEP44, PPP1R12B, ELOVL6,
TATDN2, MTHFD1L, RPL32P3, AL162595.2, UAP1, CCNY, LRP5L, FMN2, ENSG00000205534, ENSG00000280302, KIF23-AS1, FHOD3, MITD1, ENSG00000233529, RAB1B, FYTTD1, PURPL, TRAPPC2, DBNDD1, AKAIN1, BCAR1, SCARNA17, NSMCE3, SNX14, FEZ2,
ENSG00000272384, RAB20, GRPEL1, NICN1, ADIRF, SOWAHD, ARMC1, MAP2K2, ARHGAP42, ENSG00000249116, CLPTM1, AC005332.4, ENSG00000269968, EPC1, ZSCAN30, IFT172, SLC39A2, KLRK1, CACNA1G-AS1, HOOK3, CACNA1G, ENO3, AC087430.1, NDUFAF7, KAZN,
TRAV3, KCNH7, ENSG00000280453, ZNF335, ZNF138, DRC12, MINDY4, C6orf136, RWDD2A, TRGV7, WDR47, STAT4-AS1, MRPL15, SIDT2, DOP1A, MIR5588, FZD9, SNX5, CLXN, PERP, VSIG10L, AP003119.3, AL590822.2, AC105935.1, CBY1,
KIAA0513, TMEM64, MIR3936HG, ENSG00000243243, RWDD3, RASA4, BCKDHB, TMEM229B, CSPG4, PCAT7, RXRG, ZC3H18, TRAPPC9, SPATA24, ENSG00000279015, APEH, LOC105369167, LEFTY1, CFAP91, TAF1C, SNORA28, KHDRBS3, H3C4, LINC01600, RESP18,
GNL3, NGLY1, MLKL, LRP3, PARP16, ENSG00000258623, SNX8, MIIP, HPCAL1, DNM1, CHMP6, IST1, ENSG00000277013, JPT1, RNA5SP429, HMCES, AC025287.2, ANO8, DDX28, AC108134.3, CCDC185, XRCC3, ARID3A, GPA33, GGACT,
LSM6, LOC124900217, ENSG00000279865, PRDM15, AL136301.1, CHCHD3, CLDN2, MRPS18B, TJP1, PRRT3, MPPED2, PTPRR, THADA, NSUN6, RNU5B-1, LSM8, SYS1, DIAPH2, AL136982.7, ENSG00000232608, C1orf116, FRMD6-AS1, NEUROD4, SYF2, MIGA1,
ASH1L, RIC8B, GSK3A, BLVRB, LTBP2, IFRD1, PYGO1, STAT6, RAD9B, ZNF780A, ENSG00000260007, FBXL15, SULT4A1, PSME3, AP3S1, SPEN-AS1, INKA2-AS1, PLXND1, ENSG00000258955, DENND6A-DT, CCNA1, RSPO2, LINC00471, GRK1, ID4,
JRK, UIMC1, SCGB1D2, GHDC, USP1, CLN8, PNKD, EMID1, HAR1B, SETMAR, LLGL2, ENSG00000282988, ALDOC, ENSG00000256904, PNP, ENSG00000231170, DUSP28, RMDN1, AGFG2, LAMB1, CRYGC, ENSG00000235286, MIAT, FANCD2, TPM1,
KLHL36, DDX56, CAV2, IL17RD, NIN, ENSG00000272162, METTL3, TOP3B, DPM2, SLC60A1, IL10RB, ZNF32, ATP6AP2, AC243829.1, EPB41L4A, WTIP, HSPA4L, DYNC2I2, GLIPR2, INPP5D, PLA2G4B, ZNF362, ZNF503-AS2, KLHL17, HSPB9,
CRAT, BRD7, FAM240C, SLC39A9, DIO2, SLC39A12-AS1, SLF1, ENSG00000276771, MTR, UCK1, SKIC3, APLP2, PPP1R14B-AS1, SIK2, GORASP1, ENSG00000258754, LSAMP, NR5A2, MIR5700, LNCOG, VGLL1, CRYGS, SMG8, SLTM, DOLK,
SLC9A1, RAVER1, REPIN1, GPAT3, RBMS3, CCDC192, PXMP2, SYNC, ZC2HC1A, TSSK6, MFAP4, FREM2, TYW5, AC008734.2, JARID2-AS1, THOC2, ENSG00000232480, AC243571.2, ISL2, OSBPL10, CFAP210, TRIP11, ROCK1, RTL8B, ZC3H11A,
ENSG00000263082, G3BP1, MIR219A1, MBD3L1, F2R, TRIM71, CDC20, ENSG00000272269, ZNF585B, WDR35-DT, ENSG00000228327, ROR1, MYLK, HMG20B, MIR4503, MUC12, ENSG00000258665, ENSG00000283224, PRDM10, ENSG00000234509, SYNDIG1L, CSTBP1, FKTN-AS1, PICART1, SLC61A1,
SRI, IQGAP3, RASGRP1, VARS2, CASC3, ENSG00000215440, SLCO4A1, VPS8, PRPF38A, DUS4L, SDK1, RIMKLB, DYRK4, AL138767.1, LDB3, PSTK, BORCS5, LOC124900209, TRAV41, PHF20L1, OGG1, SLC2A4RG, LOC105375635, CDC123, AC099343.2,
TMIGD3, ENSG00000248740, EGR2, AL365181.4, BFSP2, ENSG00000237945, ENSG00000273015, RRP7A, TRIM7, CCDC107, DHCR7-DT, SLC19A1, ECH1, MGC16275, ARL4C, ENSG00000242337, ZNF121, ST6GALNAC3, SCFD2, TTC9, SCCPDH, ADAM32, TRIP12, ANKRD45, COX10,
SHC2, ENSG00000276087, ENSG00000234775, AC002470.1, AC127002.2, ENSG00000260281, CYP27A1, NOL11, TCIRG1, ZMYND11, GSEC, PPP2R1A, EIF2B2, AP000697.1, TMPRSS13, TRERF1, IGFBP4, LNCMB2, C11orf86, LDAF1, MIR199A1, RPP25, TRIM22, SNX13, ZHX2,
LNX1-AS2, DCAF10, ING3, CSNK1E, OVOL1, HSPA2-AS1, ZBTB7A, H4C5, ZDHHC20, UBE2E2, DMGDH, FBXO28, ENSG00000237980, SCN1A, ENSG00000242729, LRWD1, MRPL44, SLC30A1, ANAPC15, AL356310.1, PCGF3-AS1, THUMPD1, AC013451.2, SLC41A3, IFT70B,
ENSG00000280303, UPK1A, S100A13, ABHD2, RNF139-DT, KIRREL3, ANKS1A, TMED5, AC023389.1, C1QL2, ENSG00000279235, ENSG00000230310, CT75, UBQLN4, ENSG00000253882, AL359258.2, DNAJB12, MELTF-AS1, AC093620.1, PXK, PHF21A, BBOF1, SHC3, AC138393.3, ENSG00000269749,
NXNL2, CAMP, CCDC167, ZNF655, LINC01484, LBH, TBC1D10B, ZNF622, LMBRD1, ANKRD36, ENSG00000242387, UGT2B15, ENSG00000250576, HSPA2, ZNF446, TRAPPC11, STAM, ENSG00000263020, PGGHG, ENSG00000233902, AGK, RAD21L1, FAM117A, EDC4, KLHDC4,
FSCN1, TOP1, PPP1R11, POLR2M, TMEM132A, AP002893.1, ITPRIP, LINC00208, KIF26B, AL121906.1, SFN, LOC105369147, NSD3, PTPN11, PTGES2-DT, ILKAP, KIF1C, RPL15P20, PPARD, WRN, EXTL3, LOC105373974, AL133304.1, AC245041.2, ENSG00000216811,
ENSG00000270433, MATCAP2, KDELR2, SH3BGRL3, TRAJ29, ZBTB25, TBP, FGF13, ZNF7, TCF7L2, CSRP1-AS1, ENSG00000279631, ENSG00000225446, SLC7A7, ANKMY2, ENSG00000245768, E2F3, RXFP1, SLC12A1, SYNE1, NUBP1, ANG, ENSG00000270304, ATP6V0E1, PEX5,
ENSG00000242911, WDR18, POLB, hsa-mir-423, VPS9D1, USP32, LINC01569, TRIOBP, AC092067.1, UBP1, HLCS-AS1, RNU6-430P, ELP5, MIR4675, ENSG00000273269, CDR2L, RAB3IP, RNU6-293P, AL132857.1, TXNDC12, SYNGR4, KDM8, TBC1D15, MIR4799, RAP1GAP,
ENSG00000258711, ENSG00000249085, RNU6-1231P, PMPCA, ITFG2, ENSG00000234041, KIFC3, SEPTIN9, MAGOH-DT, SMG1P3, PMAIP1, SMIM12, ZNF410, GRIN1, CR1L, MRPS23, FBXL17, EZH1, TRAPPC5, KDM6B, ENSG00000273259, TRIM39, NABP2, ZMYM5, RBM11P1,
RRN3, CARD14, MIRLET7I, TMX4, STON2, YPEL2, ATP2C2, NRG4, DHX33, NCOA1, ATP5ME, RNMT, KDSR, BCL6B, DUS2, AC068189.1, NFATC3, ATXN7L1, ETFDH, MEX3B, ENSG00000279363, ZNF225, CCDC82, AC244250.1, IGSF9,
TRAK2, COMMD3-BMI1, LINC02168, ENSG00000279689, DBNDD2, ZNF813, TRIM54, H2BC5, PRMT2, ATL2, MYCBP, CDIPTOSP, JUND, SAMD3, GINM1, ENSG00000213904, ZNF324, ANKRD54, HPS3, GJB7, MTND5P11, ODAD3, FBXO42, PITPNC1, ABI2,
LINC02614, MAPK1IP1L, NDUFB11, ZNF778-DT, C19orf44, EOLA1-DT, OSCP1, ZNG1B, TM7SF2, MRFAP1, ENSG00000226419, SEC61G, TXNRD2, AMFR, ENSG00000100101, DHX9, RNF40, SLAIN2, EGFL7, ENSG00000263063, AC084125.1, DUSP3, RAB9A, MYL11, HES1,
MALL, AIMP1, TMEM268, THOC5, TSLP, ENSG00000256164, TRIM69, NAT14, ENSG00000279446, ENSG00000226604, S100PBP, LINC01852, SCNN1G, AC020765.2, ENSG00000255121, MHENCR, MED30, NFATC4, ZBED5, SH2D3A, CNOT7, KATNAL2, SCFD1, PAM, FAR1,
PRPSAP1, AC108751.4, RSPRY1, WDR6, ENSG00000233117, PIERCE1, EIF3H, GABARAPL2, ENSG00000224680, ZNF584, DAP3, TEX54, ARHGEF11, DIPK1A, MTCL1, ENSG00000275437, ENSG00000280060, ATF7IP, NEK7, PLEKHA8P1, ENPP2, NDUFV1, CRTC2, SLC6A8, FMO4,
ZNF233, TSPAN12, MYHAS, FAM53B, SLC26A11, SYCE2, TMEFF2, PLXNB3, TAF9B, TYW3, ATXN2, ATP8B4, SLC37A2, IL1R1, ENSG00000223797, LINC02851, TECPR1, CR2, MIR623, ENSG00000280182, ADRA2C, PLA2G12A, FBXO3, PKD1L1, AC092675.1,
LRRC2, MIR6870, AL357054.4, LINC01910, ELOF1, RUFY3, SPINT2, BIRC2, PTPDC1, DTNA-AS1, ENSG00000213204, ANO2, LIPA, CNOT9, KCNK2, KDM4D, HS3ST3B1, TLCD4-RWDD3, CEACAM16-AS1, BICDL2, AURKB, LINC01638, NSD1, AP004609.1, FOXP4,
PEX11A, MIR7153, RNA5SP162, AC011601.1, GADD45GIP1, AC008507.2, AC246787.2, AC007849.1, KDM5C, AVPR2, LINC01679, ENSG00000242073, TRAV8-3, MARCHF10-DT, BMERB1, HSD17B1-AS1, LTK, BRF2, TTLL12, ENSG00000242791, SYPL2, SLC25A45, RFNG, C17orf100, SMC4,
SNX33, ENSG00000228015, CYGB, TMEM43, HIGD1A, ENSG00000251298, AC009961.1, GPR162, SLIT2, OSCAR, RPL38, ZCWPW1, GALNT10, AC080013.5, CIAO3, RAB26, TINCR, CDK13, TDRD6-AS1, DENND3-AS1, CDH26, ANTXR1, C1S, RPP38, ZNF804A,
KRT10, QSER1, CCNYL1, SLC4A11, DMRT2, TMEM179, RNF225, CNOT12, MIMS1, MIR34AHG, NFYC, DHRS4L1, MUC12-AS1, APP-DT, S100A3, SLC39A13-AS1, CEP85, WWOX, PAX6, NOG, RPS17, DBNL, COQ10A, AL359710.1, FAM76A,
ZNF684, MIR99AHG, CTF1, ANKRA2, DCN, RBP2, AC233280.1, ENSG00000283411, BTN3A2, RBBP7, RNF121, AC007950.2, NCK1-DT, H1-4, NTNG1, FZD5, HELLS, PTOV1, NACC2, HSPE1, HMGCR, AFF4-DT, MAP2K5, GOLGA4-AS1, CASKIN2,
RMI1, HTD2, AL136115.1, NTM, ENSG00000267385, REC8, RFTN1, RBM48, MEGF10, EXOC3L4, TMCO2, LRRC59, LGI4, LRP12, LY75, ENSG00000235685, ENSG00000236677, RNPS1, PLCE1, ENSG00000259700, AC092155.1, ZNF236, VPS13C, SUGT1P4-STRA6LP, RNU6-993P,
CLDN4, GNG12, TFAM, MIR4482, EIF2S3, PUS1, COX16, SLC25A20, AC008063.2, AC110285.5, SIRAL1, NR1D1, ARV1, CANX, SNORD37, ESF1, ENSG00000241456, NTRAS, ENSG00000260910, MIR638, FBXW4, RPS24, LGR4, ARAP2, EDRF1-DT,
AL354813.1, ZNF792, ESRP1, MIR3659HG, Z99943.1, ANO6, LINC03013, TDP2, SLC39A3, DNAAF4, LRRC8E, ENSG00000279005, ENSG00000229167, ZNF583, DNAJC27-AS1, PCDHB8, BTD, PYCR3, TMEM79, TAFA4, ENSG00000280233, TMEM191A, DNM1L, AL137071.1, LENG1,
ALPP, SPRED2, RNU2-17P, COL19A1, ENSG00000259115, PIGC, PGM5P3-AS1, HERPUD2-AS1, ARHGAP17, CADPS2, RPL17, ENSG00000280046, RHEBL1, ENSG00000235035, ACACA, OBSCN-AS1, EHHADH, LINC01823, ENSG00000244036, DNAJC10, AF131216.4, UAP1L1, TDRD5, TMPRSS4, ARHGEF16,
MCUR1, MIR211, MORN5, DNTTIP2, GNG10, ERLEC1, XRRA1, BCAS3, WDR36, MED20, PRR29, LOC124900439, MLLT6, HDX, ENSG00000258072, AAR2, ENSG00000235159, ENSG00000217801, SPATA13, USP48, CFAP70, MRPL36, PSMB9, RINT1, PRKD1,
AC022182.1, PYROXD1, EPG5, TINAGL1, EVC, AC011500.3, PHF1, MTERF4, RNU6-813P, NAE1, CD276, ADGRB3, SRGAP1, TPRN, PCMTD1, ENSG00000259235, SNAI3, OPRM1, PLEKHM1, LRRC75A, LDLR, ENSG00000224616, SCARB2, AHCYL2, ENSG00000278997,
MCTP2, ENSG00000263934, AC015795.1, CHMP4A, WDR76, THOC1, RNF213, IL11, NMT1, ST3GAL6, KCNAB2, AC004257.1, PALS2, APPL2, ENSG00000257252, PEX12, SRP19, ENSG00000251418, TMPPE, DIRC3, LHX4, ADAT3, SPTBN1, ENSG00000267986, PEX3,
CFAP43, ZBTB8A, MCOLN2, CDHR3, TAF1D, AC107884.2, AC022146.2, JMJD6, LOC124900430, ZNF426, UNC119B, ENSG00000274874, SECTM1, EFHD1, M1AP, PRDX3, ZNF302, LINC02361, TBC1D8, ZNF638, MRPL51, ENSG00000253330, RAET1G, TIGD7, EDIL3-DT,
CATIP-AS1, AC026401.2, NEB, NOL12, ENSG00000267147, NRARP, Metazoa_SRP, RPL14, MIR212, FGFR1OP2, ATF6B, CPEB2, SNED1, FZD10, ZBTB20, GPR107, B9D1, COCH, RPS6, MIR4458HG, ENSG00000282836, FKBP1A, GPN3, LINC02572, LPIN3,
DSG2, RAB12, TDRD9, SPMAP2, MTMR12, YWHAG, ENSG00000279610, COMMD3, SYNE4, PGM5P2, GPR157, SEMA3F, AL353803.4, MCMBP, ACSL3, ZNF16, PYM1, PDE4D-AS1, KCNK5, NENFP3, AIFM1, SLC37A1, MET, RPL30, NEDD8-MDP1,
ENSG00000278050, SMAD3-AS1, CDC16, AC069185.1, KIF9, TMEM60, AAAS, VPS41, MANEAL, NR4A3, KDM4C, CCDC138, SAP30BP, CRISP3, LOC105370947, PCED1B, PRKAA1, ENSG00000260622, AP3M1, ENSG00000267416, ISL1, NFKBIL1, FMR1-AS1, ZBED5-AS1, PDLIM5,
LINC02739, IRX2, DNAAF5, NOCT, EGFLAM-AS5, SLC25A10, MIR7-3HG, ETS1, FBXO4, AC009522.1, PLAGL1, NFKBIB, CPNE1, TBK1, ENSG00000273025, LINC01635, CSF1R, SYN3, ANTKMT, RRP36, CNPY1, ENSG00000247311, PAQR5, PRDX5, TEN1-CDK3,
ENSG00000280139, AXIN2, RAB6D, PRICKLE1, DHX32, SLC16A7, XRN2, FAABTP, MED24, PKIA, CFAP100-DT, UBXN2A, SPINDOC, LYPD1, FH, CTNND2, AKAP7, GLIS1, FLVCR1, FAM91A1, FBXO21, CRHR1, PODXL, ENSG00000232983, TIGD6,
RAB2A, ZNF551, ACTR1B, PFDN4, ZNF44, YWHAZ, PRKD3-DT, SLC2A10, ENSG00000223508, CCDC90B, LUC7L3, AC112236.2, POLR2D, RNU6-1220P, DPP4, AFAP1L1, ENSG00000240875, SRM, ENSG00000255136, SKIL, PIK3C2G, RNU1-108P, EXOC3, ENSG00000261045, MOB4,
AKT2, FSTL5, AP006621.1, ZBTB4, NIFK, APOL3, ENSG00000264538, CACNG2, RUFY4, ISM1, STMN1, DNAJB14, FGD3, COBL, AC022509.3, AC008667.3, PCDH9, SAMD13, POGLUT2, SLC7A2, GFM1, DPYD, AUH, GALC, LINC00941,
UBAC2, H2BC6, TWIST1, PNPLA6, LINC01914, ZNF232, COL11A1, NEFM, HSD11B1L, SCX, PPP2R1B, BAIAP2, ENSG00000267472, ACYP2, MYL12A, FKTN, SOX6, SCYL3, ENSG00000277583, ENSG00000250618, DVL3, DHX15, ETFRF1, RNF212, POLR2J2-UPK3BL1,
ENSG00000272980, CHAC1, TWF2, P2RX7, POLR2E, CDC34, ENSG00000256627, MOB3A, CYB561D2, ATP1B3, SNRNP27, EP300-AS1, TNFRSF21, LINC03095, LDHB, ZNF581, MAG, ENSG00000260479, MTERF2, TSC22D1, AC005614.1, BNIP2, KCNIP4, AL354707.1, ENSG00000230555,
HIBCH, KRT18P57, ZNF664, HGS, TENM2, PTPRZ1, SMARCD1, MFNG, PHF24, ENSG00000246263, TZMP1, HSPA9, SCRT1, C1QL3, RCBTB1, NAA10, SLC2A11, ADNP-AS1, RTL10, GATA2, PPP3CC, LOC105378305, PITPNM1, MIR3661, ADGRE2,
AL157400.5, LINC00707, ENSG00000283233, RGS22, VPS33A, MZF1, CDH9, GABPB1, NHLRC1, UCHL5, ATAD3B, MIR27A, ENSG00000258175, COA8, PDCD6, PRRC2C, CCNH, RN7SL1, PER3, MT-TS1, LOC105377329, ERO1A, ENSG00000280607, SPECC1-DT, AL359711.2,
TPCN2, SAXO5, CIMAP1B, PSMB5, NTN4, INCENP, ARPC5L, AC018553.2, ANKRD20A5P, ETNPPL, ZNF580, EMC2, TMEM150C, ATXN2L, PCSK7, GOT2P3, SRRM1P1, SEMA3E, ENSG00000272556, CDK19, ENSG00000259687, LINC02608, CEMIP2, ZNF474, C1QTNF9,
MLX, KITLG, GNAI1, BUD13, AC011731.1, KLHL21, ZBED3, DNAH8, ERC2, GNG3, SPP1, TNIK, ACTN2, GTF3C2-AS2, AC004702.1, AL121759.2, ENSG00000214559, PKN2, MAPK8IP1, PFDN1, AMZ2, KNSTRN, TXN2, UNC45A, ENSG00000227953,
ENSG00000272692, LAMA5, SLC25A36, TAOK2, ENSG00000226193, ENSG00000280132, PDE2A-AS1, SPAG8, ENSG00000264845, RPSAP45, WDHD1, PRKCG, C19orf47, NAA38, RSPH4A, BMI1, SPTSSB, MIR5708, PKD2L2, ENSG00000227203, SNORA44, SNHG11, PAQR3, CTU1, EIF5A2,
DIO3OS, KCNV1, SEPTIN7P13, ENSG00000203363, ODF2, UQCRC1, ZNF425, ALG13, EBPL, CFLAR-AS1, MOB1A, ERLN, PI3, SEMA6B, CYP2E1, SETD9, TRPM8, SPICP4, ENSG00000248337, HMGB2, CCL28, THUMPD2, OTUD7B, MCM2, ENSG00000203709
